SMAD4 (SMAD family member 4)
Homo sapiens, ChEA3 tissue library, liver

Content: genes co-expressed with the factor in samples of this tissue

Co-expressed genes (300):
MON2, PTAR1, CCNT2, UBR3, ITCH, FHIP2A, PANK3, MAP3K2, NHLRC2, ZNF24, QKI, TRPM7, TRAPPC8, OTUD4, MAPK8, DICER1, YTHDC2, DOP1A, ATG2B, DCUN1D4, XRN1, CEP120, RALGPS2, ELP2, CLK4,
KLF12, RELCH, SMC5, PJA2, TBCEL, LMBRD2, WASHC4, SPG11, CLPX, DMXL1, REV1, LRP6, N4BP2L2, KLHL15, TMX3, SECISBP2L, LARP4, UBR2, SCAF11, FGD4, KLHL24, FNIP2, PUM2, AKAP11, MPDZ,
SEC24B, FNDC3A, CAPN7, SS18, PPP4R3B, PUS10, MALT1, DDI2, TNKS2, ATP13A3, LIG4, IBTK, MKLN1, ZBTB10, TAPT1, ZYG11B, ATL2, MYO1B, MCC, PI4K2B, GEN1, SOCS6, B4GALNT2, MYSM1, USP38,
PDLIM5, SP3, AGO4, MIB1, LTN1, SLC35D1, TRAPPC11, SENP6, BIRC2, GYS2, GPBP1L1, NAA30, ZDHHC17, LATS1, NIPAL1, ZNF770, CERT1, DDX6, LNPEP, TENM1, RUFY3, AP1G1, LPIN2, CCDC39, LMAN1,
ZNF700, NHLRC3, FCHO2, RC3H1, ZNF780B, SLC25A46, PDE3B, ATP11C, AFF4, UBE3A, MAN2A1, VWA8, SNX14, RAPH1, RICTOR, OGA, MFSD8, FBXL4, HOOK1, FRRS1, A1CF, NADK2, ZBTB44, WWC2, PIK3R1,
DBT, UTS2B, DYRK1A, PSD3, TNKS, SLC2A2, ZNF654, CNOT6L, VPS13C, FBXO38, PPP4R2, ZDHHC21, GXYLT1, CMTR2, CEPT1, SLC30A1, CLCN5, NDUFS1, ZMYND11, ABHD18, CELF1, PIKFYVE, FAN1, ZFYVE16, ARHGAP12,
RBL2, CLINT1, SEPSECS, HYCC2, ASPA, RBM26, STAM2, USP25, ATXN1, ZC3H12C, ZBTB41, USPL1, DPYD, SETD7, RALGAPA1, UBE4A, RTTN, LARP1B, MEF2A, SORL1, ATXN7, NPHP3, ABCA6, ACOX1, CREBRF,
MTND4P20, SAR1B, TOMM70, MMUT, DMTF1, HCFC2, ZBTB37, PPTC7, IPO8, DENND11, RP4-682C21.2, ATM, MTND4P19, PCF11, PHLDB2, MTTP, ZCCHC2, FRS2, FEM1B, ZNF510, NR5A2, CASD1, TTC14, FERMT2, USP47,
GHR, WDR7, SERINC5, SETBP1, KANSL1L, RORA, AGO3, ABCA8, ZBTB11, CLN5, SIKE1, PDS5A, C9orf72, LGR4, FBXO11, ATF2, ZKSCAN8, AFF1, SERINC1, SLF2, MICU3, ABCA9, KPNA1, ARHGEF12, HIPK3,
ETNK1, USP9X, TEX56P, PARP14, VCPIP1, BTAF1, MTND5P1, IREB2, TRIM23, PLSCR4, IPMK, FBXL3, MLLT10, ZNF721, BRWD1, PCMTD2, VPS13D, BLTP3B, FNIP1, F9, EPM2AIP1, ATOSA, ACSL1, SETX, ARHGEF26,
ZBTB5, PCNX1, MBTD1, TENT2, CLOCK, ADGRL2, MTMR10, NR2C2, RPP14, GRAMD1C, ZBTB33, LONP2, BLTP1, SPAG9, SCAF8, ZNF493, DNAJB14, MED13, ELK4, DMGDH, SOX5, RNF217, TDRD15, LPAL2, TUBE1,
CYP4V2, ZZZ3, CREBZF, APPBP2, XIAP, FBXO3, DMD, ABCD3, LRRC40, RNF152, RABEP1, AASDH, FOXN2, ZNF75D, ERBIN, N4BP2, FAM76B, NCOA2, PLPP3, PIK3R4, SLC7A2, WAPL, KLHL20, SORBS1, ZFX
